azurophil granule lumen
Homo sapiens, miEAA, miRPathDB GO Cellular component mature

microRNAs (2):
hsa-miR-30a-5p, hsa-miR-941
